mitotic sister chromatid segregation
Saccharomyces cerevisiae S288C, Gene Ontology annotations

The cell cycle process in which replicated homologous chromosomes are organized and then physically separated and apportioned to two sets during the mitotic cell cycle. Each replicated chromosome, composed of two sister chromatids, aligns at the cell equator, paired with its homologous partner. One homolog of each morphologic type goes into each of the resulting chromosome sets.

Identifier: GO:0000070
Synonyms: mitotic chromosome segregation
Parent terms: is a sister chromatid segregation; is a mitotic cell cycle process; part of mitotic nuclear division
Child terms with annotated genes: mitotic spindle elongation (15); mitotic chromosome condensation (13); mitotic chromosome movement towards spindle pole (1); mitotic metaphase chromosome alignment (23); mitotic sister chromatid separation (2); mitotic spindle assembly (10)
Aspect: biological process
Evidence codes: IBA biological aspect of ancestor; IC inferred by curator; IEA electronic annotation; IGI genetic interaction; IMP mutant phenotype

Genes annotated directly (25):
- BRN1 (condensin subunit BRN1): involved in, IMP PMID:10749931
- CIN8 (kinesin motor protein CIN8): involved in, IGI with KIP1 PMID:7860634; IGI with DYN1 PMID:7860634
- CSE4 (centromeric DNA-binding histone H3-like protein CSE4): involved in, IMP PMID:7698647
- DSL1 (Dsl1p): involved in, IBA
- DYN1 (dynein heavy chain): involved in, IGI with KIP1 PMID:7860634; IGI with CIN8 PMID:7860634; IEA
- ESP1 (separase): involved in, IMP PMID:9635435
- FIN1 (Fin1p): involved in, IMP PMID:17173039
- KIP1 (Kip1p): involved in, IGI with CIN8 PMID:7860634; IGI with DYN1 PMID:7860634
- MCK1 (serine/threonine/tyrosine protein kinase MCK1): involved in, IMP PMID:2010084
- MND2 (Mnd2p): involved in, IMP PMID:15797379
- MTW1 (MIND complex subunit MTW1): involved in, IBA
- NSL1 (MIND complex subunit NSL1): involved in, IEA
- PDS1 (securin): involved in, IMP PMID:9635435
- SGO1 (Sgo1p): involved in, IMP PMID:14730319; IMP PMID:15062096; IGI with MPS1 PMID:15637284; IMP PMID:15637284
- SGS1 (ATP-dependent DNA helicase SGS1): involved in, IMP PMID:7736577
- SMC1 (cohesin subunit SMC1): involved in, IMP PMID:8276886
- SMC2 (condensin subunit SMC2): involved in, IMP PMID:10811823
- SMC4 (condensin subunit SMC4): involved in, IMP PMID:10811823
- SRC1 (Src1p): involved in, IGI with ESP1 PMID:11754482
- TUB1 (alpha-tubulin TUB1): involved in, IMP PMID:16582437; IEA
- TUB2 (beta-tubulin): involved in, IEA
- TUB3 (alpha-tubulin TUB3): involved in, IC PMID:3540600; IEA
- TUB4 (gamma-tubulin): involved in, IBA
- YCG1 (condensin subunit YCG1): involved in, IMP PMID:11864994
- YCS4 (condensin subunit YCS4): involved in, IMP PMID:11854418; IMP PMID:11864994

Further genes annotated to more specific terms (42):
ADY3, ASE1, ASK1, BIK1, BIR1, CBF2, CDC28, CIK1, CSM1, DAD1, DAD2, DAD3, DAD4, DAM1, DUO1, ECO1, HHT1, HHT2, HSK3, IRC15, KAR3, KIP3, MAD1, MCD1, MIF2,
NDC80, NUD1, NUF2, PDS5, SCC2, SCC4, SHE1, SPC105, SPC110, SPC19, SPC34, STU1, STU2, TOP1, TVP38, UBC9, YHS7
